# amylin receptor 3 signaling pathway

Organism: Sus scrofa
Source: Gene Ontology annotations
Aspect: biological process
Evidence codes: IEA electronic annotation

The series of molecular signals initiated by an extracellular amylin, or another ligand, combining with an amylin receptor 3 (AMY3), a G protein-coupled receptor complex, on the surface of the target cell. The AMY3 signaling pathway can also be initiated by the amyloid-beta complex. AMY3 signaling results in increased import of calcium ions into the cytosol across plasma membrane, increased phosphorylation of ERK1/2, Act, and a PKA regulatory subunit II, as well as increased expression of cFos.

Genes annotated directly (2):
- CALCR (calcitonin receptor): involved in, IEA
- RAMP3 (receptor activity modifying protein 3): involved in, IEA

Identifier: GO:0150061
Synonyms: AMY3 signaling pathway
Parent terms: is a amylin receptor signaling pathway
